Dom34-Hbs1 complex
Dictyostelium discoideum, Gene Ontology annotations

A protein complex consisting of one subunit known as Dom34 or Pelota that has similarity to translation termination factor eRF1, and another subunit, Hbs1, that is a GTPase with similarity to translation termination factor eRF3. The Dom34-Hbs1 complex has a role in cotranslational mRNA quality control by promoting ribosomal subunit dissociation and peptidyl-tRNA release when translation is stalled, facilitating no-go decay and nonstop decay.

Identifier: GO:1990533
Synonyms: Dom34:Hbs1 complex
Parent terms: is a protein-containing complex
Aspect: cellular component
Evidence codes: IBA biological aspect of ancestor; IEA electronic annotation

Genes annotated directly (1):
- pelo (eukaryotic release factor 1 family protein): part of, IBA; IEA
